Transcription factor: KMT2B (lysine methyltransferase 2B)
Organism: Homo sapiens
Source: ChEA3, ReMap ChIP-seq library
Content: genes near the strongest ChIP-seq peaks of the factor, merged over experiments

Putative targets (1444):
BRWD1-IT1, SNORA46, WASHC4, SF3B1, FAU, MRPL49, DHX9, ZNHIT2, MIR6751, SYVN1, TM7SF2, DNMT1, S1PR2, MIR4322, MRPL4, TPR, ODR4, BRWD1-AS2, LAPTM5, COPB1, ELP5, GABARAP, CTDNEP1, BRWD1-AS1, PHF23,
RRM2B, RNU7-49P, UBR5-DT, RSRC2, KNTC1, RNU2-23P, ZNF668, ZNF646, TMEM131L, TUSC2, DVL2, MIR6774, HYAL2, WRAP53, TNPO2, TRIR, TP53, ZBTB35, DNAJC10, RASSF1-AS1, IFNLR1, GET3, RASSF1, ZMYND10-AS1, MIR4420,
NPRL2, ZMYND10, CYB561D2, FBXL19-AS1, FBXL19, CATSPERH, VPS51, MIR4721, TUFM, AP4M1, SH2B1, IRF8, PPP1R37, CIITA, MCM7, PRR14, GEMIN7-AS1, ATXN2L, BRWD1, NUP160, PSMG1, PGP, CLDN7, ERP44, MIR106B,
ZCCHC8, MIR93, MIR25, INVS, CHCHD1, SOS1, BRICD5, ZSWIM8, E4F1, SNORD41, TMEM126A, PIGO, COPS6, PRSS53, ANKRD33B-AS1, MARK4, RNU6-1029P, GEMIN7, MAF1, SUPT5H, RPS16, TMEM115, MRPL53, IZUMO1, IL4R,
TSSC4, STOML2, MIR6743, FBRS, RIC8A, BET1L, HYAL1, MLST8, ZFPL1, ACO2, CDCA5, FBXW9, CCNL2, PHF5A, POFUT4, CCND3, LINC00412, TAF8, RN7SL75P, RASIP1, XRCC5, CCAR1, ZNF296, TTC31, CYC1,
TRMT1, NACC1, MOGS, STX10, IER2, ZNF689, TMEM126B, LINC02132, WDR97, CCDC142, ATP5MG, SHARPIN, RNU6-1240P, SNHG11, VPS72, DLG2, CD81-AS1, RNA5SP40, VKORC1, RN7SL657P, SNORA71E, CD22, FANCG, LINC02340, RPL21,
MRPL20, FUT1, PIP5K1A, SNORA60, PTPN6, THAP11, FGF21, MIR200CHG, SLC25A19, MIR200C, WBP1, RNU7-1, MIR141, SEC24C, CD81, ZNF3, MIR324, C12orf57, ZNF576, SRRM5, IRGQ, ZNF580, ICAM1, DFFA, NUTF2,
ZNF581, PEX14, ZC3H7A, INO80B-WBP1, DNASE1L2, INO80B, ZSWIM8-AS1, TMOD4, SCARNA12, C5orf15, SNORD102, GPAA1, SNORA27, CENPT, SNHG17, ZNF501, DDX55, PHB2, EMG1, PCBP2, NUP88, CCDC106, USP48, ARMH4, PSMA3-AS1,
MIR6847, BAG5, COA8, INTS4, CARF, RPAIN, RIBC1, SMC1A, CDC45, PHF12, CYB5D2, ZZEF1, ZNF773, ARID4A, CBLL1, OGFOD2, UFD1, CD53, GPBP1L1, MIX23, PRPF40A, ARL6IP6, TMEM69, TARDBP, FAM162A,
NFS1, SMARCD2, DCLRE1B, ROMO1, MIR4513, AP4B1, ARID1A, TTC36, PIGL, EXOSC4, KLC1, ZNF570, AIRIM, ZNF569, CDCA8, BACH2, GSK3A, ZNF688, CDK5, UBC, MIR5188, SNORA71D, HARS2, ZC3H12D, TATDN3,
SLC4A2, NSL1, LINC01353, RECQL5, SAP30BP, PIPOX, ZFYVE26, RAD51B, ISG20, HARS1, CTF1, CNR2, ATP2A3, NCOR1, GM2A, TOB2, C2orf68, RNU6-1224P, MUS81, CASKIN1, ZNF784, EFNB3, PDE6D, COPS7B, PPP6R1,
ZDHHC5, DNAJC7, CFL1, MRPS16, DNAJC9, DNAJC9-AS1, KMT2A, C1orf35, AURKAIP1, MRPL55, ESF1, NDUFAF5, FAM53C, NDST2, GRHPR, MIR4754, ZNF837, RPS5, TMEM230, RNASEH1-DT, PLEKHG2, RNASEH1, LYSMD1, RNU6-188P, ZCCHC10,
SETD6, CDC25C, SNHG9, SNORA78, RNF151, RANBP6, TBL3, PSMD13, MAMSTR, SNORD18A, SNORD16, SNORD18B, SNORD18C, SNAPC5, ZWILCH, RPS2, RNU6-139P, SIRT3, NSUN6, ARL5B, TBC1D13, CDK5RAP1, HYAL3, NAA80, RLF,
TRIAP1, BCL7C, QRSL1, GATC, DLG4, ST3GAL2, COX6A1, BCKDK, BRD10, RTN4IP1, LINC01627, UQCC6, MIR4665, TDG, LINC01547, ITGB2, PEX12, SLX9, PEX11B, LIX1L-AS1, MIR4512, RNU6-341P, KAT5, CYBC1, NARF,
SMG7-AS1, SMG7, RNASEH2C, ZMAT2, SNX1, RBM8A, RNU4-68P, METAP2, CIAO2A, SCARNA2, PTPN11, RPL6, MIR5047, MIR3064, CEP95, XRCC1, POLG2, AP2B1, EEF1AKMT2, ABRAXAS2, VCP, ZNF547, TRAPPC2B, MED1, ARL6IP4,
BEST2, ATF4, MIF4GD, CDK12, PPIG, FASTKD1, METTL1, TSFM, SNORA64, ZNF384, ORAI3, NIBAN3, SNORD110, SNORA51, SNORD86, SNORD56, SNORD57, TMEM167B, IDH3B, NKAPD1, MIR762, PIH1D2, PCBP2-OT1, MIR1292, EEF1AKMT3,
ASIC3, SNORA10, MED22, SURF6, RPL7A, LYL1, KDM5A, PEX16, LARGE2, TSLIG1, RBBP4, ZNF304, PGLS, TRMT10C, PCNP, PA2G4, CCDC77, RPL41, ACOX3, TRMT44, PRDM15, SNAPIN, ILF2, CSK, DDX5,
SDHD, TIMM8B, NOP56, CIMAP1A, LINC02280, UBXN1, ABCB9, PINLYP, RECQL4, SLC33A2, LRRC14, TMEM150A, RNU6-761P, EIF3G, SNORD105, SNORD105B, P2RY11, ZNF764, HEXIM1, HEXIM2, PPAN, RALGAPB, EIF2B4, GTF3C2, SNX17,
PPAN-P2RY11, USP39, SNORA9B, NEURL4, GPS2, SEC61B, NUGGC, ELP3, ALG2, MYL12B, ZNF785, LNPEP, SNORD24, IFRD2, MYL12A, RMDN3, GCHFR, NKIRAS2, KIF22, RAVER1, RNA5SP146, CCNL1, MIR4530, C15orf62, FARSB,
ZER1, SNORA71C, MNAT1, MAG, ZC3H10, ESYT1, HSPE1-MOB4, MOB4, HSPE1, DCAF10, SNORD36B, RPS19BP1, ZNF502, MAZ, RNU6-9, RNU4-51P, MED16, HAUS5, RBM42, ARL16, DIDO1, GID8, SLC17A9, SNORD36A, HGS,
DHX33, C1QBP, IZUMO4, TMED2, CYP27B1, RPS7, CCT4, COMMD1, MIR567, TMEM203, TPRN, SSNA1, NDOR1, ANAPC2, EXOSC3, MOB3A, CORT, SNORD36C, GIT2, FDX2, CLDND1, GPR15, CNPY4, ANKRD13A, MYBL1,
HSPD1, DERL2, MIS12, MIR4464, DHPS, SETX, NDUFB10, CZIB, STX7, PSMC3, MAGOH, MIR3620, ZNF428, POLR2E, MICAL1, TAF6, BLNK, COG4, SF3B3, SNORD111B, SNORD111, GTF2H3, EIF2B1, SNORD7, ZNF770,
AQR, ACADVL, CCDC43, DBF4B, ZFP36L1, ANXA2R, JTB, SLC39A1, MIR6737, CREB3L4, ZC3HC1, SETD1A, NEDD8, NEDD8-MDP1, MDP1, CHMP4A, GMPR2, CRTC2, GGA3, TMEM25, PNPLA6, KLHDC10, ATOSB, PPRC1, NOLC1,
KCNC3, AIDA, DUSP2, MIR6786, MRPL12, BHLHA15, LINC01991, THAP7, THAP7-AS1, LBHD1, LZTR1, DND1, MRPS7, ZNF263, LINC00921, RNU6-23P, ZNF567-DT, SLC39A13, ANGPTL6, PCNA, ZNF461, ZNF567, BROX, RNF181, CDS2,
ICAM3, SLC2A4, TCL1B, PRR13, TLCD3A, VPS53, JCHAIN, UTP3, ERVK3-1, RPL3L, ZSCAN22, ZNF17, SENP3-EIF4A1, EIF4A1, SNORA48, SNORD10, SNORA67, CD68, MPDU1, PIANP, POLDIP2, TNFAIP1, VMA12, UQCC3, MATN1,
SENP3, IFT20, CCDC69, SNORA71A, ERF, ARFRP1, DCAF8, EXOSC9, LRRC24, CCNA2, FASTK, FCHSD2, SNORD2, MIR1248, SNORA81, SNORA63, SNORA4, MIR6803, ZGPAT, SLC16A4, EIF4A2, LAMTOR5, IRF2BP1, SYMPK, FOXA3,
ZNF419, ZFP36, ZNF865, R3HDM4, HSD17B10, GCSAM, LRRN4CL, SCGB1C1, TMX2, TMX2-CTNND1, C17orf75, MIR632, ZNF207, MED19, LBX2-AS1, RNF225, RFC4, ZNF749, DTX1, BCL7A, DDB1, TKFC, TRMT61B, WDR43, ARRDC1-AS1,
RPS19, MIR6797, CD79A, ARHGEF1, SAMD10, ZNF512B, EHMT1, PRPF6, GALE, UCKL1, RNU7-160P, CCNT2-AS1, PEX19, SRRM1, BUB1, RN7SL153P, YPEL4, MMP7, GPT, TSNAXIP1, PTCD2, LBX2, RANBP10, ITGA10, TMEM154,
CCNT2, RNU7-40P, IL23A, STAT2, MYG1, HDGF, MRPL24, PRCC, MRPS27, PAN2, COQ10B, C10orf88, PSTK, CHERP, ING4, PFDN5, CCNI, PRRT2, CALCOCO1, C8orf82, SNORA57, SEL1L3, CSKMT, GSC2, LINC01311,
ESS2, DENND2D, C11orf98, WDR83OS, LINC02265, FIZ1, CLP1, NR1H2, MRPL9, FTSJ3, TDRKH-AS1, RASL11A, NPR1, RNA5SP473, KAT8, RBM39, U2AF1L4, IGFLR1, KMT2B, PSENEN, MIR4723, MIR378F, ACAP1, ZNF497, TMUB1,
EFEMP2, OAZ3, FAM177B, LATS1, TDRKH, ECI1, SNORA71B, HPS4, SRRD, TFIP11, SURF2, LINC01975, RN7SL146P, SELENOH, SURF1, RNU6-1324P, RNU6ATAC, ZNF524, ITGB2-AS1, RNU6-927P, WDR55, TNFSF13, ZNF594, RNU6-823P, TIMM50,
SNHG30, EEFSEC, ZGLP1, U2AF2, ABCB8, CHIT1, ZNF605, WDR5, CHFR, ZNF26, SLC35E1, GIGYF1, POP7, NBAS, DDX1, RUVBL1, GNG3, DCK, ALYREF, ARHGDIA, ANAPC11, RNU6-781P, SMIM20, VTRNA1-1, BSCL2,
UCKL1-AS1, EIF5A, KIAA1143, BRF2, KIF15, RN7SL586P, RBM25, ZFYVE1, P4HB, PPIL6, HNRNPD, APOF, NOXO1, GFER, SPOP, RNF6, IARS1, DEXI, CLEC16A, ZNF548, CENPP, AEN, KISS1R, CDK8, TMED6,
PISD, HSPA9, SNORD63, SNORD63B, NOL8, CLEC17A, RN7SL337P, RN7SL842P, SMPD2, NDUFB7, RNU6-416P, ETF1, CISTR, VAMP5, COG8, CXCR4, LINC02560, PCGF1, INTS5, GANAB, WDR83, AAAS, NIP7, MAN2B1, RNA5SP95,
PEX13, AGAP3, RN7SL116P, SH3BP5L, MIR3124, ZNF672, MIR4487, PSMC5, ZNF692, ANKRD65, MIR6806, PAGR1, MIR6857, OXLD1, BTG2-DT, RTKN, TMEM138, ASTL, LIN37, SLC35B1, CCDC137, MIR6802, LIME1, ZNF260, BTG2,
PTGES3L-AARSD1, PTGES3L, AARSD1, RUNDC1, RPL27, NDUFAB1, BCL2L15, FREY1, TNFRSF6B, SNORA84, THUMPD3-AS1, SETD5, MIR3651, CYB561A3, PCMT1, ALDH1L2, ZNF513, TCL1A, SOX15, COPS7A, RNU2-6P, KANSL2, SCNM1, BRD8, KIF20A,
CHI3L2, CDC23, TIPE2, TSSK4, NUP43, PUS10, MEFV, GNB2, CCNT1, ZNF584, FBXL9P, MIR328, E2F4, ELMO3, TMEM208, OGA, NPM3, P2RX6, GPX4, HNRNPA1L2, SUGT1, GEMIN4, GPR18, MTIF2, SARM1,
KDM3B, RNA5SP474, RBM33, A1BG, A1BG-AS1, RPL24, RNU6-491P, SIX4, KCNIP2-AS1, ITPR1-DT, SUMF1, ITPR1, ZNF772, RAB13, LHFPL3-AS2, BORCS8-MEF2B, MEF2B, ELAPOR1, RFXANK, CENPS, CLHC1, CFAP276, PDE6G, AP1G1, ATXN1L,
IST1, RNU6-68P, ARRDC1, SEBOX, BORCS8, SLC25A10, LCK, TLX2, RPPH1, CCNB1IP1, SNORD126, SNORA79B, TTC5, MIR4710, TCTN2, TRIM52, RACK1, SNORD95, SNORD96A, TRIM52-AS1, ATG9B, CENPS-CORT, CENPE, MVP, PARP2,
RPS27A, EEF1E1-BLOC1S5, LYPLA1, EEF1E1, LMF2, SBF1, ADM2, MIOX, NCAPH2, BLOC1S5, ODF1, BLOC1S5-TXNDC5, MTFR2, CEP97, FCSK, EARS2, EXOC3L1, MBLAC1, TAF13, ZNF566, ZNF394, ATP5MF, ATP5MF-PTCD1, PTCD1, ZNF789,
ZKSCAN5, ERLN, ENDOG, ZNF649, ZNF649-AS1, ZNF613, FAM167B, UBFD1, TINF2, ZNF577, ADI1, DVL3, AP2M1, ATN1, MIR4638, MICOS13, EMC3, FANCD2, HSD11B1L, ZG16, NIT1, TRIM41, PFDN2, RNU6-271P, ZNF518A,
BTG1, RN7SL819P, ENTPD1-AS1, ZNF460-AS1, ZNF805, ZNF460, EIF2B5, RN7SL2, RN7SL3, NEMF, LONP1, ATAD3B, ARF6, YBX2, CATSPERD, VPS33A, XTBD1, EIF1AD, SART1, BANF1, BCLAF1, ATAD3A, ARHGAP45, SLC2A4RG, CTSW,
COX7A2, UBE2B, RNU6-1237P, TMEM278, DNAH2, RAD52, ERC1, CDKL3, FGF8, CDC50A, SLC25A1, EMC1, MRTO4, PDE12, DEDD, UFC1, USP21, UBR4, ZNF615, ZNF350, ARF4-AS1, ETV2, RN7SL309P, FNDC1-IT1, ITPKB-AS1,
MCOLN1, HDAC1, UBE4A, B3GNT8, ZMYND19, DPH7, SYNGR3, ZNF226, MATN1-AS1, TBX10, NUDT8, EXOSC5, NDUFV1, BCKDHA, SNHG10, LINC02318, ZNF227, ATP2A1, PLCD3, SPOUT1, ARF4, MS4A1, MS4A12, CDK4, MIR130A,
NDUFV1-DT, RNU1-103P, COX4I1, EMC8, DENND4B, HRK, TRAF1, PHF19, ETS1, RN7SL863P, NDUFA2, MIR3655, KRTDAP, RNU1-76P, RNU6-317P, SLC27A5, RNU6-1337P, RN7SL693P, RPP14, HTD2, PXK, TLR10, DMAC2, HSPA4, ATP2A1-AS1,
ACBD4, RENBP, NAA10, ARHGAP4, HCFC1-AS1, DOC2A, HIRIP3, FIMP1, LYPLA2, LDB1, TMEM234, DCDC2B, EIF3I, IQCC, MARCHF9, SCARNA13, ZNF529-AS1, BRCA1, MIR5196, GLRX5, NBR1, IK, RNPS1, ACY3, RPS27,
ZNF614, PALB2, DCTN5, NAPSA, LAMTOR5-AS1, LINC01058, TRUB2, MIR548O, ORAI2, HCFC1, COQ4, MTOR, UBIAD1, RBM15-AS1, RNU7-3P, LINC01619, OPLAH, LINC01766, INO80E, RNU6-1105P, MOGAT1, RN7SL34P, CCDC97, VTRNA1-2, RNU6-1005P,
RNU6-196P, MRM3, RPL4, C19orf44, SNX8, EIF3B, CALR3, TMEM187, DQX1, HTRA2, NPLOC4, TSPAN10, CDC5L, MIR3692, MXRA8, GOLGA2, NUDCD3, BLK, RBM15, AUP1, MAP3K12, TRPM5, TYK2, HSPBP1, ZNF526,
DNTT, ARF1, PSMC2, DNAJC2, PMPCB, GNG7, DEDD2, NARF-AS1, STX5, RNU6-118P, NXF1, MIR6514, TMEM223, TNFSF12-TNFSF13, FOXRED2, TXN2, CNOT4, NUP205, RNU4ATAC12P, ZNF446, TARBP2, PASK, PPP1R7, RNU6-520P, RNU6-1083P,
MTERF4, NECTIN4, ARHGAP30, KLHDC9, TNFSF12, SWI5, GLOD4, WDFY1, MRPL44, EIF3D, BET1, CAMK1, BRPF1, OGG1, RN7SL123P, PPAT, PAICS, RNU6-291P, AASDH, SPDYC, TMEM131, DDIT4-AS1, DDIT4, SLC27A4, URM1,
C17orf113, RN7SL126P, RNU6-893P, KLF12, ATPAF2, GID4, DRG2, NPB, ERICH4, RNF208, LMAN1L, ARID3A, USP16, TMEM210, ARHGEF7-AS1, ERBB3, RN7SL442P, ALG8, KCTD21-AS1, CIC, EIF4G2, USP35, CCT8, KCTD21, HIPK1,
LINC01770, MIR4642, DTYMK, HYOU1, SLC37A4, RPS25, TRAPPC4, VPS11, THAP4, HAMP, HNRNPUL1, MIR3677, SLFN14, RTEL1-TNFRSF6B, MIR7109, BTBD18, VWA1, RBM18, RNA5SP158, MIR8083, DLAT, LAMTOR2, VWA8, ABHD13, C15orf40,
ZNF585B, SDCBP2-AS1, CTNNBL1, DNTTIP1, NRDC, CWF19L1, FEN1, EMC7, NDC80, CCDC150, MIS18A, ZNF721, CPSF1, COPA, PRPF38B, FDPS, ZNF408, RPLP0, MED4, EIF2S1, EXOSC6, METTL4, SNRPD1, DDX49, NOL10,
GMPPB, BYSL, MINCR, WASHC5, ZNHIT6, RPL5, PCED1B-AS1, SNRPF, POLG, AP4E1, MRPL10, INPP5K, KAT7, RFT1, CHCHD6, SKP2, TBCC, SLC35B4, SEM1, COXFA4, TMEM79, POLE, UQCC4, PSMD7, PNPT1,
WFDC3, NCBP2, EFHB, RBM28, KBTBD4, API5, MLEC, RNASEK, KPTN, COA5, DNAAF10, LDAH, DCP1A, NUDT9, EXOC4, ERLIN2, RPS6, CDC123, CCDC90B, EXOC5, TACO1, TOMM22, PAK2, ZCCHC4, IPPK,
FKTN, NOL9, GSPT1, TTC27, TTI1, EPRS1, WDR11-DT, RPS6KB2, NDUFA9, NDUFAF1, TSLIG3B, CANT1, PGS1, WDR7, NAPA-AS1, PLEKHM3, WDR4, TSR2, NUP133, BCCIP, DPP8, SPHK2, LRP2, SLC35F5, SUPT7L,
CEP63, NOA1, ZNF212, PINX1, PRPF18, GTF2H1, PARPBP, LIG4, APEX1, SLC7A6OS, KCTD5, RPL26, LINC01431, NDUFS4, ORC3, PDCL, DMAP1, NOP9, ATR, SRFBP1, TTC1, RPL7L1, PABIR1, TFB2M, ADAR,
RFC3, GTF2F2, UBR1, UBL7-DT, PHAF1, MED9, CHMP1B, PPP2R1A, MTG2, HNRNPAB, MDN1, KPNA6, ATF6, GOLT1B, RNFT2, NUP58, AREL1, NTHL1, TSR3
